Organism: Sus scrofa
Source: Gene Ontology annotations
Aspect: molecular function
Evidence codes: IEA electronic annotation

Genes annotated directly: enables, IEA (12):
- CMPK1 (cytidine/uridine monophosphate kinase 1)
- AK8 (adenylate kinase 8)
- AK3 (adenylate kinase 3)
- A0A287BQC1
- NME2 (NME/NM23 nucleoside diphosphate kinase 2)
- AK5 (adenylate kinase 5)
- AK1 (adenylate kinase 1)
- AK4 (adenylate kinase 4)
- AK7 (adenylate kinase 7)
- A0A287AZQ6
- AK2 (adenylate kinase 2)
- A0A5G2QSC8

Further genes annotated to more specific terms (26):
- A0A5G2QF48
- A0A8W4FKI6
- ADK (adenosine kinase)
- AK6 (adenylate kinase 6)
- CLP1 (cleavage factor polyribonucleotide kinase subunit 1)
- CMPK2 (cytidine/uridine monophosphate kinase 2)
- DGUOK (deoxyguanosine kinase)
- DTYMK (deoxythymidylate kinase)
- GUK1 (guanylate kinase 1)
- N4BP2 (NEDD4 binding protein 2)
- NME1 (NME/NM23 nucleoside diphosphate kinase 1)
- NME3 (NME/NM23 nucleoside diphosphate kinase 3)
- NME4 (NME/NM23 nucleoside diphosphate kinase 4)
- NME5 (NME/NM23 family member 5)
- NME6 (NME/NM23 nucleoside diphosphate kinase 6)
- NME7 (NME/NM23 family member 7)
- NME9 (NME/NM23 family member 9)
- NOL9 (nucleolar protein 9)
- NT5C2 (5'-nucleotidase, cytosolic II)
- PNKP (polynucleotide kinase 3'-phosphatase)
- SLC4A4 (solute carrier family 4 member 4)
- TK1 (thymidine kinase 1)
- TK2 (thymidine kinase 2)
- UCK1 (uridine-cytidine kinase 1)
- UCK2 (uridine-cytidine kinase 2)
- UCKL1 (uridine-cytidine kinase 1 like 1)

GO term: nucleobase-containing compound kinase activity
Catalysis of the transfer of a phosphate group, usually from ATP or GTP, to a nucleobase, nucleoside, nucleotide or polynucleotide substrate.
Identifier: GO:0019205
Parent terms: is a kinase activity
Child terms with annotated genes: nucleoside diphosphate kinase activity (16); deoxynucleoside kinase activity (5); nucleoside kinase activity (4); nucleoside triphosphate adenylate kinase activity (1); deoxynucleoside phosphate kinase activity, ATP as phosphate donor (6); nucleoside monophosphate kinase activity (14); nucleoside phosphotransferase activity (1); polynucleotide 5'-hydroxyl-kinase activity (4)
